Organism: Saccharomyces cerevisiae S288C
Source: Saccharomyces Genome Database phenotype annotations

Genes whose perturbation gives this phenotype (6):
- ADO1 (adenosine kinase): null, systematic mutation set, medium response based on drop-test screening PMID:19324962
- PAP1 (polynucleotide adenylyltransferase PAP1): conditional, classical genetics, semi-permissive temperature (33°C), growth advantage at 33 deg C on cordycepin; similar results with pap1-7 PMID:19324962
- POP2 (CCR4-NOT core DEDD family RNase subunit POP2): null, systematic mutation set, medium response based on drop-test screening PMID:19324962
- SKI2 (SKI complex RNA helicase subunit SKI2): null, systematic mutation set, medium response based on drop-test screening PMID:19324962
- SKI3 (SKI complex subunit tetratricopeptide repeat protein SKI3): null, systematic mutation set, medium response based on drop-test screening PMID:19324962
- XRN1 (chromatin-binding exonuclease XRN1): null, systematic mutation set, medium response based on drop-test screening PMID:19324962

Phenotype: resistance to chemicals: increased (cordycepin)
Parent terms: is a resistance to chemicals: increased
